Organism: Mus musculus (genes given as human orthologs)
Source: Harmonizome dataset Allen Brain Atlas Adult Mouse Brain Tissue Gene Expression Profiles
Set type: tissue
Association: gene-tissue associations by differential expression of gene across tissues
Measurement: gene expression by in situ hybridization

High expression (402):
CCDC175, SAP30BP, SCIN, SLC10A3, PSTPIP2, OR7C2, CTRC, OMD, OR1J1, PHETA2, WRN, TM7SF3, TPRG1, TPGS2, CETN1, PNLIPRP2, PPARD, GZMA, ZFAT, CAMK1D, SOCS6, HR, LRRD1, ABHD16B, ARL1,
BMPER, AP1S3, SRA1, PGM5, SURF6, MAGEB18, ZFC3H1, CEND1, NEK1, COQ8A, MANEA, GLP2R, DDX25, SPZ1, NUP35, TRIM33, WDR5, AP3D1, ARHGEF26, DLAT, TIPE3, KRT12, TEX12, NIPA1, ADORA1,
POLR2G, EXTL3, SERPINB2, IQCH, KHDC4, IRF2, TNNT1, RBP2, TAGAP, MCAT, BRI3BP, ACKR3, ERCC3, EFCC1, CHCHD5, TELO2, LNX1, VCL, TP73, ALAS1, AK4, RABGAP1L, VEGFC, C3orf18, F2R,
RMC1, TMEM116, IRF6, IAH1, SNX2, CECR2, TMPRSS3, OSR2, PEAK1, ATL3, ALG8, GDAP1L1, TAS2R4, BRF2, ACSL4, BORCS5, UQCRC2, SULT1C2, GABBR2, SLC45A1, EVA1B, DNAH10, SLC23A1, MYCL, NDUFB7,
SLC25A51, MAPK8IP2, FIGN, IGFALS, CFAP70, GJC1, CDC14B, RERG, LRRC38, FKBP10, IL17RE, FLOT1, UHRF2, KLK8, CRLS1, SPATA4, CLPX, CD14, PIN4, ZNF623, EIF4G1, DPH1, TAF7L, GOLGA2, LTV1,
ZNF616, REPS2, COG4, CKAP4, ZBTB38, PKP2, TBC1D1, CASP16P, RRS1, VANGL1, RAB3IP, TTC36, OGFRL1, PALLD, NSMCE3, NCEH1, MTUS2, ARPC5, ST7, CXorf65, VPS37B, MRPL1, NARS2, MSRB1, TAB2,
EML3, TEX30, POMGNT2, GGT7, MINDY3, BAZ1B, NME4, GPX1, MAGEB5, GALNT6, CYB5R4, RAP1B, SH3BP5, HMCES, NUDT19, SLC16A8, SETD3, NPY2R, THEMIS, FCAMR, CASZ1, UNC5C, MYH11, RRP9, FKRP,
NHLRC2, EZR, CHST6, ANTXRL, CYP11A1, MRPS24, DTX3L, TCN2, PLCH1, KPNA3, AGK, CZIB, GALE, MEGF11, SSX2IP, DNAJA2, ZNF706, BOK, FUCA1, THPO, TDRD5, TRIM65, MCTS1, CPA3, TMEM248,
LANCL3, NUP37, DNM2, TESMIN, COX7A2, PIR, RASGRP4, ASCC2, PPP1R3G, FGFR1OP2, PPP2R3A, ATP5F1D, TTLL7, ALDH3A2, NEU1, HSD17B12, IL7R, BCL7C, ITIH4, RAB37, OR2T1, GRSF1, TIMM29, TSNAXIP1, MSANTD4,
MGAT4A, NKPD1, MYRIP, FOXI2, KNDC1, PTCHD3, AQP3, SMAD6, ZNF672, DUS2, ZSWIM1, RNF14, SLC25A23, UBE2C, INPP1, TTC8, PRSS35, KRT27, SF3B5, KBTBD2, GBE1, SEMA6A, TRMT10C, PDHA1, ANKMY1,
RNF168, LRRC59, LRRTM1, ABHD12B, ALDH6A1, FOXN2, SECISBP2L, IL7, FRAT2, WDR62, SACK1G, PALM2AKAP2, NFKBIZ, STARD9, MRPS17, KRIT1, ZNF76, PNPLA1, TENT4B, LEF1, CCNE1, FBXO11, TENT5D, LARGE2, GMPPB,
GLRX2, CRYBB3, SPOCK1, FHDC1, LHFPL6, SLC30A8, KANSL3, MAPK8IP1, ABO, CPNE4, RAB11B, PROS1, USH2A, NDUFAF4, ITGA1, TAFA4, ATXN2, CACNB2, FYN, SIPA1L3, TRIT1, PRCC, BLNK, ULBP1, ATM,
CCBE1, KCNS3, SAMD5, CSRP1, PFKM, ERO1B, LSS, WRAP73, INPP4B, MRPS34, FBXW4, MCOLN2, PTPN3, ERN2, SORT1, ADAMTS19, THYN1, DESI1, SF3B3, TBC1D7, NT5M, CLSTN2, NAGLU, RAMP3, MED29,
CPLX1, RTP2, P2RX7, MRI1, FAM163A, HENMT1, CILK1, ATP8B2, CUL1, FBXL8, MBNL3, PABPC1, STAMBP, ADAMTS15, VAV1, TMEM139, HSD17B4, INA, FH, GPC1, PIGM, NPAS4, RAB5IF, BOD1L1, ARHGAP23,
ATF1, GRIK4, CDK14, PSPN, NLRP12, APOL6, AKAP13, SPTLC2, BANP, CCDC157, POLR3GL, CSTPP1, SCLY, TMEM131, XPA, ORAI2, SDHC, FIMP1, ATP5PD, IFNG, CATSPERZ, NXT2, GNA12, ARHGAP39, CCDC85B,
ADCY9, OSMR, SLC44A5, SEMA3E, NIBAN1, BCL9, PDHX, SLC24A2, GABRA5, NECTIN3, CEL, UQCRC1, UTP25, GPR152, PRXL2C, ATP5F1C, PPP4R4, CCDC122, MEIOB, HTR7, TUSC1, SFMBT2, NUDT7, BCCIP, SLC9A1,
HAUS5, EIF4G3

Low expression (482):
CHAF1B, LSM12, SUSD3, SPAG11B, DIPK2A, ADORA3, MIA2, PTCRA, DDIT4L, TMCO5A, MYH7, CLDN4, DPPA4, NUDCD2, CCNE2, ZFP82, OTX1, CASP14, ASB15, FTCD, GRM2, CD300LD, LGSN, EPO, TMPRSS11F,
FASTKD5, TATDN3, RAB29, AVPR1A, HOXA3, TMEM132D, FAM124B, C1orf52, DNAJB13, SH2D1B, HCK, PPP1R3B, MYO15A, PATL1, SLC7A6OS, BPI, SPIDR, CDKN1A, DKK4, LAIR1, CPSF4L, SLPI, AQP2, SMPDL3A, CCDC180,
ABCC9, FIGLA, SPATA31F1, PJVK, CIMAP1C, GSTA3, ANGPTL3, TCF21, CASP3, XIRP1, DMBX1, PLAC8, MAPK12, PRKAG3, SPSB2, HNMT, ZNF879, RPAP1, LCMT2, GDPD3, PAK4, ACTBL2, FNDC11, A3GALT2, KRT75,
SHROOM1, SATB1, IFT172, PIK3AP1, METTL14, MIA, EXD1, SULT1C3, GP1BB, NDUFB4, UBE2L6, RFC3, RIPOR3, DACT2, GPX5, MAT1A, CPNE3, HCAR2, RPA2, PADI4, PCSK9, MRPL19, NOG, EBF2, USP50,
AFM, APOC2, MYO10, OR10S1, MEFV, ISG20, CD79B, CDC50B, PLA2G4A, F2RL2, BSDC1, PUDP, FTMT, DMTF1, ESYT3, HESX1, RPL3L, UBASH3A, VGLL1, TNFSF18, ADAM33, HOXC11, PATZ1, CNTN5, PCDHB5,
STK11IP, KCNMB1, DLL4, POU3F4, DNAAF5, ZNF566, RGMA, DNAAF11, TTC29, SYK, GTSE1, CD180, ZNF3, IGSF1, CFTR, HOXB6, NMB, CD80, DACH1, CST7, JCAD, TNNI3, KDELR2, TLR7, FBXL7,
CXCR2, ISG15, SPACA3, WDFY4, EMP3, PROKR2, MSS51, RUBCNL, IL1B, TSEN15, OPN1LW, RNF138, KDF1, SLC16A5, HM13, CLEC4A, DRC3, SLC22A1, CHIA, SPEM2, PDGFD, RRAS, HCRTR2, ZMIZ1, KYAT1,
HSPA13, STK40, CATSPER3, SOX5, SH2B2, STYXL1, AMHR2, GPR85, ERICH1, TSPAN32, GARNL3, YARS2, PMEPA1, ZNF2, CHPT1, WDR46, SNX4, TMEM252, ZC3HC1, ELF3, ZNF407, CLN3, SLC25A24, CAMP, BCL6,
VILL, FXYD5, SULT6B1, TAS2R46, DTX1, PPL, ZBTB24, CIMIP2B, KLK3, CLEC1A, MAN2B1, COL2A1, GOLGA5, KLK14, NUDT16, ERVFRD-1, ERAS, HERC4, IMPDH1, ITGA2B, PTF1A, PDYN, DOK2, LRAT, TRIB1,
KLHL14, GNG4, SLC9B1, CCDC187, DOC2A, FAM216B, MOB1A, AIMP1, SLC5A2, ZNF688, PLSCR1, TICRR, PCDHA6, FGF23, PNLIP, TEX35, KLKB1, GGCX, APLF, SLC5A1, SLC35F2, UBQLN2, TCF15, GRB7, TACR2,
PDE1C, PHC2, NSUN3, GUCY2D, MARCHF4, GP9, FREY1, CD274, GPR149, SMG7, HOXC6, LSP1, GATC, FXYD4, RBM4B, SLC19A2, FAM76A, TGM6, TMEM117, HOXA4, NME5, MYO1A, SLC30A1, BPIFA2, GOLGA4,
S1PR3, PCDHB14, CLDN12, OR1I1, LETM2, CCR7, A4GALT, USP21, KLHL1, STAMBPL1, MOGAT1, MCM3AP, MMP3, EPYC, FBLN2, ITGA10, KCNJ8, TSPEAR, PBDC1, ZNF595, ZFAND2A, CAPSL, CYP1A1, SYN3, TRIM56,
GCNT2, SPATA9, BRCA1, SLC5A12, AKR1B1, CYB5D1, FHIT, GARIN2, NFKB2, KIF2C, RFC4, F10, DNAAF6, ANKRD60, ZMPSTE24, CYP27B1, CCL11, SH2D1A, BEAN1, ANKFN1, MMP20, PARD6A, MINPP1, CPA4, SUSD2,
RHBDL3, PPID, LIN28B, LOC100505478, SRP14, KLK5, KBTBD12, CD300LG, SMIM8, SLC10A7, LEO1, COXFA4L3, ERICH6B, S100A6, ZNF558, IGBP1, MACROD1, RPS2, TMPRSS11A, SFRP4, FOSL1, POLQ, INSL6, KCTD8, SLC6A14,
SPECC1L, TUBE1, FIG4, NTRK2, KDM2B, LIMD1, CYP20A1, GHRH, PNP, ASB4, BRD3, BORCS7, PTPRH, OSTN, LSM10, RGS10, INSRR, UBALD1, STIL, GREM1, RDH16, LMAN1L, SLC26A8, WT1, BMP10,
LRIF1, ADCYAP1, SPX, EMG1, CERS5, SLA, SOWAHB, VANGL2, PROP1, TIMP1, CROCC, GK2, SLC22A2, ATOH1, LDB2, HIPK3, COL18A1, SAXO1, SPINK1, TYMS, CXorf66, PPM1G, GPR55, PKD1L3, BEX3,
CRYBA2, LGALS9B, SEMA4C, IRX3, CDK15, HORMAD1, SOCS3, MEIG1, NOM1, EML5, ABCC12, FAM78B, CLIC1, CDK2AP1, ANKRD1, PCSK7, CABP4, HELT, SCAMP3, MMP7, EFS, PLP2, INHBE, TAPBP, IHH,
TXNDC17, ADCY7, ZNF23, AGBL2, KRT32, UBL5, JUND, PCDH17, DECR1, RABIF, GATA3, EVA1A, HMBS, BCR, CHSY3, PYGL, PSMF1, DTYMK, PARP9, BLOC1S6, GPR65, C8orf33, MR1, MOSPD1, DNHD1,
VEZF1, MYL12B, SLC2A4, C2CD4A, ART1, CMC2, BRINP3, MIEF2, IL17D, SLC9A9, CBLC, LRRC14B, KCTD19, FLII, SHKBP1, OR51T1, ST3GAL1, LYZL4, ZNF598, LTBR, C2orf42, TTC7A, PSMG2, HES7, GLOD5,
G3BP1, NEUROD4, AHCTF1, ZNF182, CTSE, CAMSAP3, MS4A13

Gene set: superficial stratum of p3ZL
